abnormality of myeloid leukocytes
Homo sapiens, Harmonizome dataset GWASdb SNP-Phenotype Associations

An abnormality of myeloid leukocytes. (Human Phenotype Ontology, HP_0010974)

Link: http://jjwanglab.org/gwasdb/gwasdb2/gwasdb2/go_trait/HP:0010974
Set type: phenotype
Association: gene-phenotype associations by manual GWAS curation
Measurement: genetic association by data aggregation from genome-wide association and other genetic association studies

Genes (663):
LACC1, HLA-DPB1, HLA-DPA1, CCDC122, HLA-B, TNFSF15, PSORS1C1, SH2B3, IL10, RIPK2, FILIP1, C6orf15, ANXA11, STAT4, ROBO2, PTPRD, ASTN2, IL33R, CCHCR1, CSMD1, GLIS3, HLA-DRA, MICA, HLA-DQB1, HLA-F-AS1,
CDH4, TSBP1, MOG, BTNL2, ERAP1, VARS2, ARHGEF28, DSCAM, MCPH1, FOXP1, POLR1HASP, PLCB4, HCP5, SYN3, PSD3, NTRK3, TNS3, SBF2, PCSK6, SCHIP1, KLRC4, CDH13, PHACTR2, RBFOX1, DCC,
ARMC9, WDFY4, ASIC2, TBC1D22A, PDZD2, SORCS2, JAKMIP1, PSORS1C2, SDK2, TSPAN5, PTPRM, PDE11A, DNMT3B, POU6F2, TFCP2L1, ERC2, SGCZ, CTNNA2, BEST3, PPP2R2C, TMPRSS4, LDLRAD3, WWOX, ACKR1, MICB,
HLA-C, DDR1, FGD6, KIDINS220, MUCL3, HLA-DOB, TNFRSF1A, ARHGAP44, CRPPA, EBF1, LOC284294, DAB2IP, DDX39B, LRRC8B, PRTG, LOC100130357, GPC5, WDR36, SLC13A1, NEIL2, PLAC9, PCNX2, LTA, HCG18, MATN4,
MATN2, SPEF2, ESRRG, TBC1D7, RNF175, TAP2, ALS2CL, TRIM26, NFKBIL1, ZNF536, TNXB, SCARA5, PDE4D, FGGY, SEPHS1, SOCS6, DOT1L, ALPK3, ULK3, FTCDNL1, LRIG1, HS3ST2, FLNB, ARHGAP18, ADAMTS18,
LOC100129620, OSBP2, GRIK4, NFATC1, AHCY, PACRG, CLASP2, DHDDS, CRYL1, WLS, TGFA, SH3GL2, MSANTD2, ATP6V1G2, EGFLAM, ATP6V1G2-DDX39B, PLCL1, GAS7, ATP6V1G3, CCDC180, GPA33, CFAP77, RPS6KA4, SLC24A3, UPP2,
CNTN4, HLA-F, SFTA2, PTAR1, CDC42BPG, SNTG2, CCND3, VAV3, VRK1, ERGIC1, DENND1C, KAZN, DPP10, KDM4C, PPTC7, IL23R, LOC100133207, CHODL, AKNAD1, ALPL, GRM7, NCOR2, MACC1, STYK1, ANK3,
TOM1, GNG2, PRKN, CNTNAP2, CNTNAP5, CASC15, GPM6A, ULK4, ADAM12, MIR100HG, POU5F1, MAGI2, KLRK1, ADAM23, LHPP, PLCG2, ANGPT1, PTBP3, HCG27, ZNF486, ANGPT4, FBXL2, TTC7A, C12orf42, DACH1,
SHLD1, MUC22, TNS1, RPTOR, CLN8, SCN9A, BMPER, TMEM131L, RDH10, C13orf42, VEPH1, MAPK4, GPR158, DOK6, TACR3, CCSER1, DOCK4, COL4A2, SLIT3, CELF3, GALNT15, AGBL1, KCNMB2, LARGE1, N4BP2,
POLE4, CARINH, MICAL3, UTP6, WWC1, SPTLC3, KATNB1, SPAG16, RBMS1, SLC6A6, TEX2, ZNF365, TRHDE, TRPV4, ARB2A, RASSF5, SPATA13, UBP1, NSMCE2, GPR75-ASB3, TECPR1, LPAR1, FAM184A, SHANK1, GAS2,
MCF2L2, AGBL4, LOC100287651, ACOXL, ME3, DISP2, TMCO4, SMARCA4, C9orf153, ERC1, PTPRE, LOC339975, SLC30A6, NLRC4, THSD4, PRKCZ, AGAP1, IKZF1, NAV1, MSH3, RD3, RARB, GRIN2A, ATF3, ZC3H13,
RABGAP1L, CDK19, TEKTL1, LCP1, ZNF473, ABCA10, RNF220, FOXJ3, INSC, SORBS2, ITGAL, TMEM35A, SLC8A1, CSMD2, LOC647323, UROC1, UNC5C, GPX6, SNX7, CDKN2A, ESR1, ZNF91, ITGB5, LDB2, CNOT2,
CCDC3, ALAD, ZDHHC2, HAND2-AS1, ARHGEF10, FHDC1, LOC100128988, ZFP3, XYLT1, DLG2, SHCBP1, SFMBT2, FOXN3, TTC27, IRAK2, NCKAP5, EYS, BSPRY, LINC01551, TRPV2, EFCAB11, GABRG2, PLCL2, AVEN, OR52E4,
LRRC4C, PPP1R10, PRKCE, CDHR2, MDC1, PYCR2, ENPP1, PCDH15, FSTL5, IQGAP2, CENPO, CLDN10, CRX, KIF26B, FLJ16171, FRMD6, MB21D2, COL14A1, SCNN1A, FGD3, N4BP1, ANKIB1, TMEM221, JARID2, NKAIN2,
KIAA1671, PCDH7, PPP2R2B, KCNH6, TP53TG1, CA10, ANK2, DNMT3A, KHDRBS3, ABL1, LUZP2, NHERF2, ABCC3, ARHGAP15, ERLEC1, PREX2, RYR2, MICU1, MDN1, PDE9A, IL1R2, ALPK2, PDZRN4, THSD7A, PCDH9,
RGS22, MS4A15, SLC36A1, RTN4RL1, EIF4E3, WWTR1, CRIM1, AAA1, BCAS3, PCP4, SNRNP70, TMEM132C, THRB, AKAP9, CACNG4, DIAPH3, LRRC66, KTN1, ASB2, SHISA9, PTGER3, SCAMP2, LOC339166, NRROS, LAMA2,
KCNQ5, ARHGEF18, IFI44L, PPAT, GPX5, NHERF1, VWF, GFRA1, EHD4, ACTR3, TYR, PRMT8, LOC339298, PLCB1, STXBP5, NUTM1, RAB7A, TNFRSF18, DIRC3, CCDC42, FAM162A, NAV2, NOD2, ASB3, CDCP1,
BTBD9, MCOLN2, SLC29A1, CPQ, PENK, RGR, FAM169BP, CDCA7L, COX7B2, MAD1L1, TACR1, TAF1B, LPP, PTPRN2, DAB1, TNRC18, CHMP2B, BRD2, DOCK2, RGSL1, VRK3, TRAPPC8, C10orf90, EPS8L2, PKHD1,
RELN, ADARB1, DLGAP1, PLEKHD1, CDKN1A, EPHA4, NGFR, SOX2-OT, PREP, C9orf72, FGF1, NUP93, LINC02389, KAT6B, PRNT, ADGRA2, COPZ1, MTHFD1, CDH11, LBP, MAML2, FGD4, IKZF5, DDAH1, LOC100287329,
TENM2, CPA6, DAAM1, MPPED2, CTIF, KLK11, PRUNE2, NAT9, HS6ST3, GRIK2, RBFOX3, KCNB2, WNT7A, ALDH9A1, CSF1R, ABCG1, CARM1, CROT, AKAP6, TRPM8, FBXO11, ZNF582, MYRIP, LOC100128554, KYNU,
NALF1, MTPAP, ZNF608, MMP14, ADCY10, MRPL14, TAF8, ATXN3, GPC6, RASGRP1, STPG4, EOGT, MYO10, SEZ6L, CKMT2, AKAP13, RAMP1, C19orf38, MDH1, TNR, GABRB3, ACSBG1, FXYD5, GRK5, RDX,
LIPC, ABCA1, ANO2, RORC, PDGFC, CBY2, ANKFN1, GNA14, ARID1B, PDSS2, FYCO1, BTRC, CDH2, TUSC3, CRBN, HECW1, PHF24, DISC1, HK1, ILDR1, SETX, GFRA2, MAN1A1, RFX2, NOS1AP,
DNAH5, SGMS1, KANK1, PREPL, CDHR3, SAXO1, RPGRIP1, FCAMR, ZBTB7C, NPHP4, DNAH14, SLC35D4, PKN1, GABRA4, CRHR1, FAM219B, MPI, CAPSL, FAM13C, LOC284395, MORN1, ARSB, SLC39A11, CACNA1I, AGTR1,
RIMBP2, SGCB, DENND1A, ARHGAP17, RBM18, NRDC, PLEKHA8P1, ZFTRAF1, FOXH1, CDSN, USP28, DPYD, ARPC1A, BLK, ANLN, PPM1L, TRIM21, MIPOL1, MCU, PRTFDC1, PDE1C, NRCAM, WNT3, MYOM2, FAM149A,
PEBP4, PPFIA2, EFCAB13, TMEM229B, PAFAH1B1, UBASH3A, GLRA3, ABCC4, NCOA4, TEKT5, C10orf88, IGSF10, PLSCR4, TNNT3, MYL2, MEIS2, RCVRN, UGT1A1, CPNE8, CNTN5, KCNJ3, LPCAT1, EGFR, RORA, DPEP1,
MYO1D, LRRK2, TCF19, RMDN2, ATRN, RPH3A, FRMD4A, CPVL, STIM1, L3HYPDH, PRAG1, LINGO2, NNT, CALN1, STK32B, ZNF385D, BSN, PLGRKT, ZNF451, MACROD2, MORN5, STMN2, TP73, ZPBP, MTCH1,
LOC401324, UBAC2, FNDC1, CDC42BPA, TMEM44, ST8SIA5, APCDD1L, NTN1, MSRA, PRR5L, RSPO4, UBASH3B, MS4A10
